increased thigmotaxis
Mus musculus, Mouse Genome Informatics, Mammalian Phenotype annotations of single-gene genotypes

greater than average preference for staying at the perimeter walls of an open area or in an enclosed versus exposed area; may be used as an indicator of increased anxiety response

Identifier: MP:0002797
Parent terms: is a increased anxiety-related response

Genes whose perturbation gives this phenotype (123):
- Discn (DNA damage-induced stem cell specific noncoding RNA): Discn<em1Zhgp>/Discn<em1Zhgp> PMID:34552092
- Pdlim4 (PDZ and LIM domain 4): Pdlim4<em1(IMPC)Ics>/Pdlim4<em1(IMPC)Ics>
- Akap11 (A kinase anchor protein 11): Akap11<tm1.2Jsco>/Akap11<tm1.2Jsco> PMID:27402760
- Shank3 (SH3 and multiple ankyrin repeat domains 3): Shank3<tm1.2Bux>/Shank3<+> PMID:24652766; Shank3<tm3.2Cmpl>/Shank3<tm3.2Cmpl> PMID:26559786
- Dhdds (dehydrodolichyl diphosphate synthase): Dhdds<tm1b(KOMP)Wtsi>/Dhdds<+>
- Nlgn2 (neuroligin 2): Nlgn2<tm1.1Gchn>/Nlgn2<tm1.1Gchn> PMID:29859117
- Ntrk2 (neurotrophic tyrosine kinase, receptor, type 2): Ntrk2<tm1.1Tes>/Ntrk2<tm1.1Tes> PMID:19158294; Ntrk2<tm1.1Tes>/Ntrk2<+> PMID:19158294
- Rnf180 (ring finger protein 180): Rnf180<tm1.1Jaru>/Rnf180<tm1.1Jaru> PMID:23926250
- Miga2 (mitoguardin 2): Miga2<tm1a(KOMP)Wtsi>/Miga2<tm1a(KOMP)Wtsi> PMID:31675497
- Nrros (negative regulator of reactive oxygen species): Nrros<em1(IMPC)H>/Nrros<em1(IMPC)H>
- Chd8 (chromodomain helicase DNA binding protein 8): Chd8<tm1.1Csbd>/Chd8<+> PMID:30104731
- Mras (muscle and microspikes RAS): Mras<em1(IMPC)H>/Mras<em1(IMPC)H>
- Apoe (apolipoprotein E): Apoe<tm1Unc>/Apoe<tm1Unc> PMID:12220566
- Atat1 (alpha tubulin acetyltransferase 1): Atat1<tm1.2Phep>/Atat1<tm1.2Phep> PMID:23748901
- Wwox (WW domain-containing oxidoreductase): Wwox<em1Mald>/Wwox<em1Mald> PMID:36828035
- Kcnh5 (potassium voltage-gated channel, subfamily H (eag-related), member 5): Kcnh5<tm1Dgen>/Kcnh5<tm1Dgen>
- Urb1 (URB1 ribosome biogenesis 1 homolog (S. cerevisiae)): Urb1<em1(IMPC)Bay>/Urb1<+>
- Shank2 (SH3 and multiple ankyrin repeat domains 2): Shank2<em2(IMPC)Rbrc>/Shank2<em2(IMPC)Rbrc>
- Csmd1 (CUB and Sushi multiple domains 1): Csmd1<tm1Lex>/Csmd1<tm1Lex> PMID:24244513
- Cnot3 (CCR4-NOT transcription complex, subunit 3): Cnot3<em1(IMPC)Rbrc>/Cnot3<+>
- Efna5 (ephrin A5): Efna5<tm1b(EUCOMM)Wtsi>/Efna5<tm1b(EUCOMM)Wtsi>
- Trappc9 (trafficking protein particle complex 9): Trappc9<em1Xyli>/Trappc9<em1Xyli> PMID:33208359
- Atg2b (autophagy related 2B): Atg2b<em1(IMPC)J>/Atg2b<em1(IMPC)J>
- Gbx1 (gastrulation brain homeobox 1): Gbx1<tm1b(KOMP)Wtsi>/Gbx1<tm1b(KOMP)Wtsi>
- Bbs4 (Bardet-Biedl syndrome 4): Bbs4<Gt1Nk>/Bbs4<Gt1Nk> PMID:16794820
- Arv1 (ARV1 homolog, fatty acid homeostasis modulator): Arv1<em1(IMPC)J>/Arv1<em1(IMPC)J>
- Fshr (follicle stimulating hormone receptor): Fshr<tm1Saco>/Fshr<+> PMID:14502087
- Pspc1 (paraspeckle protein 1): Pspc1<em1(IMPC)Mbp>/Pspc1<em1(IMPC)Mbp>
- Ophn1 (oligophrenin 1): Ophn1<tm1Bill>/Y PMID:17728457
- Npepps (aminopeptidase puromycin sensitive): Npepps<goku>/Npepps<goku> PMID:10407043
- Gatad2b (GATA zinc finger domain containing 2B): Gatad2b<tm1a(EUCOMM)Hmgu>/Gatad2b<+> PMID:38238293
- Ddc (dopa decarboxylase): Ddc<tm1.1Nwlh>/Ddc<tm1.1Nwlh> PMID:23275025
- Atp1a3 (ATPase, Na+/K+ transporting, alpha 3 polypeptide): Atp1a3<Myk>/Atp1a3<+> PMID:26463346
- Hcn1 (hyperpolarization activated cyclic nucleotide gated potassium channel 1): Hcn1<tm2Kndl>/Hcn1<tm2Kndl> PMID:14651847
- Slc25a12 (solute carrier family 25 (mitochondrial carrier, Aralar), member 12): Slc25a12<Gt(OST123999)Lex>/Slc25a12<Gt(OST123999)Lex> PMID:23216354
- Nab2 (Ngfi-A binding protein 2): Nab2<tm1b(EUCOMM)Hmgu>/Nab2<tm1b(EUCOMM)Hmgu>
- Prkn (parkin RBR E3 ubiquitin protein ligase): Prkn<tm1Ccs>/Prkn<tm1Ccs> PMID:17883413
- Csmd3 (CUB and Sushi multiple domains 3): Csmd3<em1Yawa>/Csmd3<em1Yawa> PMID:35245678
- S100a10 (S100 calcium binding protein A10 (calpactin)): S100a10<tm1Pggd>/S100a10<tm1Pggd> PMID:16400147
- Drd1 (dopamine receptor D1): Drd1<tm1Jcd>/Drd1<tm1Jcd> PMID:10884517
- Krtap9-3 (keratin associated protein 9-3): Krtap9-3<em1(IMPC)Bay>/Krtap9-3<+>
- Camk2a (calcium/calmodulin-dependent protein kinase II alpha): Camk2a<em1Rjco>/Camk2a<em1Rjco> PMID:28130356; Camk2a<em1Rjco>/Camk2a<+> PMID:28130356
- Syce1 (synaptonemal complex central element protein 1): Syce1<tm1b(KOMP)Wtsi>/Syce1<tm1b(KOMP)Wtsi>
- Pdxp (pyridoxal (pyridoxine, vitamin B6) phosphatase): Pdxp<tm1.2Ango>/Pdxp<tm1.2Ango> PMID:30327125
- Fnip1 (folliculin interacting protein 1): Fnip1<em1(IMPC)Ccpcz>/Fnip1<em1(IMPC)Ccpcz>
- Cplx2 (complexin 2): Cplx2<tm1Bros>/Cplx2<tm1Bros> PMID:20412316
- Rsph9 (radial spoke head 9 homolog (Chlamydomonas)): Rsph9<tm1.1(KOMP)Vlcg>/Rsph9<+>
- Prss12 (serine protease 12 neurotrypsin (motopsin)): Prss12<tm1Dgen>/Prss12<tm1Dgen>
- Gad2 (glutamic acid decarboxylase 2): Gad2<tm1b(EUCOMM)Wtsi>/Gad2<tm1b(EUCOMM)Wtsi>
- Dpp9 (dipeptidylpeptidase 9): Dpp9<tm1b(EUCOMM)Hmgu>/Dpp9<+>
- L1cam (L1 cell adhesion molecule): L1cam<tm1Sor>/Y PMID:9580664
- Pepd (peptidase D): Pepd<tm1b(KOMP)Wtsi>/Pepd<tm1b(KOMP)Wtsi>
- Src (src proto-oncogene, non-receptor tyrosine kinase): Src<inl>/Src<inl> PMID:26464974
- Acvr2a (activin receptor IIA): Acvr2a<tm1.1(KOMP)Vlcg>/Acvr2a<+>
- Kif13a (kinesin family member 13A): Kif13a<tm1.1Noh>/Kif13a<tm1.1Noh> PMID:23438369
- Tpgs2 (tubulin polyglutamylase complex subunit 2): Tpgs2<tm1.1(KOMP)Vlcg>/Tpgs2<tm1.1(KOMP)Vlcg>
- Ehmt1 (euchromatic histone methyltransferase 1): Ehmt1<tm1b(EUCOMM)Hmgu>/Ehmt1<+>
- Wfs1 (wolframin ER transmembrane glycoprotein): Wfs1<tm1Koks>/Wfs1<tm1Koks> PMID:19477223
- Msantd2 (Myb/SANT-like DNA-binding domain containing 2): Msantd2<em1(IMPC)J>/Msantd2<em1(IMPC)J>
- Cpe (carboxypeptidase E): Cpe<tm1b(EUCOMM)Hmgu>/Cpe<tm1b(EUCOMM)Hmgu>
- Srr (serine racemase): Srr<tm1.2Jtc>/Srr<tm1.2Jtc> PMID:19065142
- Nlgn3 (neuroligin 3): Nlgn3<tm1.1Htz>/Y PMID:19360662; Nlgn3<tm1.1Htz>/Nlgn3<tm1.1Htz> PMID:19360662
- Cmya5 (cardiomyopathy associated 5): Cmya5<tm1Cap>/Cmya5<tm1Cap> PMID:34037836
- Septin14 (septin 14): Septin14<em1.1Plk>/Septin14<em1.1Plk> PMID:35571367
- Gabra2 (gamma-aminobutyric acid type A receptor subunit alpha 2): Gabra2<em1(IMPC)H>/Gabra2<em1(IMPC)H>
- Myg1 (melanocyte proliferating gene 1): Myg1<tm1Mphi>/Myg1<tm1Mphi> PMID:19818808
- Bltp1 (bridge-like lipid transfer protein family member 1): Bltp1<tm1b(EUCOMM)Hmgu>/Bltp1<+>
- Txndc11 (thioredoxin domain containing 11): Txndc11<em1(IMPC)J>/Txndc11<em1(IMPC)J>
- Kif4 (kinesin family member 4): Kif4<em1Noh>/Y PMID:36482480
- Gal3st1 (galactose-3-O-sulfotransferase 1): Gal3st1<em1(IMPC)Rbrc>/Gal3st1<em1(IMPC)Rbrc>
- Supt16 (SPT16, facilitates chromatin remodeling subunit): Supt16<em1Hguo>/Supt16<+> PMID:36226587
- Neurod2 (neurogenic differentiation 2): Neurod2<em1(IMPC)Hmgu>/Neurod2<em1(IMPC)Hmgu>
- Slitrk2 (SLIT and NTRK-like family, member 2): Slitrk2<tm1.1Jaru>/Slitrk2<tm1.1Jaru> PMID:35789858
- Scn1a (sodium channel, voltage-gated, type I, alpha): Scn1a<tm1Wac>/Scn1a<+> PMID:22914087
- Ttbk1 (tau tubulin kinase 1): Ttbk1<em1(IMPC)J>/Ttbk1<em1(IMPC)J>
- Hnrnph2 (heterogeneous nuclear ribonucleoprotein H2): Hnrnph2<em2Jpat>/Y PMID:37463454
- Crhbp (corticotropin releasing hormone binding protein): Crhbp<tm1Afs>/Crhbp<tm1Afs> PMID:10500222
- Spred1 (sprouty protein with EVH-1 domain 1, related sequence): Spred1<tm1Hiin>/Spred1<tm1Hiin> PMID:19118178; Spred1<em1(IMPC)Ccpcz>/Spred1<em1(IMPC)Ccpcz>
- Cacna1c (calcium channel, voltage-dependent, L type, alpha 1C subunit): Cacna1c<tm1Dgen>/Cacna1c<+>
- Abi3bp (ABI family member 3 binding protein): Abi3bp<tm1.1Smoc>/Abi3bp<tm1.1Smoc> PMID:27521794
- Lrrc7 (leucine rich repeat containing 7): Lrrc7<tm1.1Mabk>/Lrrc7<tm1.1Mabk> PMID:22072671; Lrrc7<Tg(Myl2-TSPYL)1Sich>/Lrrc7<Tg(Myl2-TSPYL)1Sich> PMID:31582721; Lrrc7<Tg(Myl2-TSPYL)1Sich>/Lrrc7<+> PMID:31582721
- Arid4b (AT-rich interaction domain 4B): Arid4b<tm1b(EUCOMM)Wtsi>/Arid4b<+>
- Stxbp1 (syntaxin binding protein 1): Stxbp1<tm1b(EUCOMM)Hmgu>/Stxbp1<+>
- Kmo (kynurenine 3-monooxygenase): Kmo<tm1a(KOMP)Wtsi>/Kmo<tm1a(KOMP)Wtsi> PMID:27754481
- Mir592 (microRNA 592): Mir592<em1Jzhan>/Mir592<em1Jzhan> PMID:35365601
- Snap25 (synaptosomal-associated protein 25): Snap25<tm1.1Bark>/Snap25<tm1.1Bark> PMID:19043548; Snap25<tm1Mtaka>/Snap25<tm1Mtaka> PMID:21949876
- Disc1 (disrupted in schizophrenia 1): Disc1<m1H>/Disc1<m1H> PMID:26728762
- Dclk3 (doublecortin-like kinase 3): Dclk3<tm1.2Geno>/Dclk3<tm1.2Geno> PMID:39908340
- Gpr26 (G protein-coupled receptor 26): Gpr26<tm1Zgwg>/Gpr26<tm1Zgwg> PMID:21924326
- Sipa1l1 (signal-induced proliferation-associated 1 like 1): Sipa1l1<tm1Taki>/Sipa1l1<tm1Taki> PMID:35121636
- Htt (huntingtin): Htt<tm5Detl>/Htt<+> PMID:28927719
- Son (Son DNA binding protein): Son<em1.1Bcgen>/Son<+> PMID:38290089
- Lrrtm1 (leucine rich repeat transmembrane neuronal 1): Lrrtm1<tm1.1Jaru>/Lrrtm1<tm1.1Jaru> PMID:21818371
- Lrp5 (low density lipoprotein receptor-related protein 5): Lrp5<tm1Dgen>/Lrp5<tm1Dgen>
- Epc2 (enhancer of polycomb homolog 2): Epc2<tm1b(EUCOMM)Wtsi>/Epc2<+>
- Slc6a3 (solute carrier family 6 (neurotransmitter transporter, dopamine), member 3): Slc6a3<tm1Mca>/Slc6a3<tm1Mca> PMID:12617953
- Htr1a (5-hydroxytryptamine (serotonin) receptor 1A): Htr1a<tm1Tct>/Htr1a<tm1Tct> PMID:9844013
- Chd6 (chromodomain helicase DNA binding protein 6): Chd6<tm1.2Fier>/Chd6<tm1.2Fier> PMID:20111866
- Fam135a (family with sequence similarity 135, member A): Fam135a<em1(IMPC)Tcp>/Fam135a<em1(IMPC)Tcp>
- App (amyloid beta precursor protein): App<tm1Cwe>/App<tm1Cwe> PMID:8001115; App<tm1Cwe>/App<tm1Cwe> PMID:17634375
- Ucn (urocortin): Ucn<tm1Klee>/Ucn<tm1Klee> PMID:12091910
- Ppargc1a (peroxisome proliferative activated receptor, gamma, coactivator 1 alpha): Ppargc1a<tm1Dpk>/Ppargc1a<tm1Dpk> PMID:15760270
- Tbx1 (T-box 1): Tbx1<tm1Bem>/Tbx1<+> PMID:21908517
- Elfn2 (leucine rich repeat and fibronectin type III, extracellular 2): Elfn2<tm1(KOMP)Vlcg>/Elfn2<tm1(KOMP)Vlcg> PMID:31485013
- Hnrnpd (heterogeneous nuclear ribonucleoprotein D): Hnrnpd<tm1b(KOMP)Wtsi>/Hnrnpd<+>
- Arhgef9 (CDC42 guanine nucleotide exchange factor 9): Arhgef9<tm1.1Betz>/Y PMID:17690689
- Gnao1 (guanine nucleotide binding protein, alpha O): Gnao1<em2Rneu>/Gnao1<+> PMID:31907305
- Rufy4 (RUN and FYVE domain containing 4): Rufy4<em1(IMPC)Mbp>/Rufy4<em1(IMPC)Mbp>
- Trim46 (tripartite motif-containing 46): Trim46<em1(IMPC)J>/Trim46<em1(IMPC)J>
- Grn (granulin): Grn<tm1Blrl>/Grn<tm1Blrl> PMID:22062772
- Ctns (cystinosis, nephropathic): Ctns<tm1Antc>/Ctns<tm1Antc> PMID:12370309
- Rims3 (regulating synaptic membrane exocytosis 3): Rims3<tm1b(KOMP)Wtsi>/Rims3<tm1b(KOMP)Wtsi>
- Slc6a2 (solute carrier family 6 (neurotransmitter transporter, noradrenalin), member 2): Slc6a2<tm1.1Mkh>/Slc6a2<+> PMID:23580201
- Esr2 (estrogen receptor 2 (beta)): Esr2<tm1Mma>/Esr2<tm1Mma> PMID:11593044
- Baiap3 (BAI1-associated protein 3): Baiap3<tm1Smwk>/Baiap3<tm1Smwk> PMID:23698091
- Dnajc30 (DnaJ heat shock protein family (Hsp40) member C30): Dnajc30<tm1(KOMP)Vlcg>/Dnajc30<tm1(KOMP)Vlcg> PMID:30318146
- Sez6l (seizure related 6 homolog like): Sez6l<tm1b(EUCOMM)Hmgu>/Sez6l<tm1b(EUCOMM)Hmgu>
- Cbarp (calcium channel, voltage-dependent, beta subunit associated regulatory protein): Cbarp<tm1.1Yamo>/Cbarp<tm1.1Yamo> PMID:26136667
- Efr3b (EFR3 homolog B): Efr3b<em1(IMPC)Mbp>/Efr3b<em1(IMPC)Mbp>
- Dlgap3 (DLG associated protein 3): Dlgap3<tm1Gfng>/Dlgap3<tm1Gfng> PMID:17713528
- Kcnt1 (potassium channel, subfamily T, member 1): Kcnt1<tm1Dgen>/Kcnt1<tm1Dgen> PMID:35197318
- Cacna1e (calcium channel, voltage-dependent, R type, alpha 1E subunit): Cacna1e<tm1Hssh>/Cacna1e<tm1Hssh> PMID:11854466
- Eif4a2 (eukaryotic translation initiation factor 4A2): Eif4a2<em1(IMPC)J>/Eif4a2<em1(IMPC)J>
